# root meristem growth

Organism: Arabidopsis thaliana
Source: Gene Ontology annotations
Aspect: biological process
Evidence codes: IEA electronic annotation; IGI genetic interaction; IMP mutant phenotype

The increase in size or mass of a root meristem, a population of undifferentiated cells in a plant root which maintains a continuous balance between the production of stem cells and the incorporation of their derivatives into the growth of the root.

Genes annotated directly (16):
- PLT2 (Integrase-type DNA-binding superfamily protein): acts upstream of or within, IGI with PLT1 PMID:25937286
- AT4G02450 (HSP20-like chaperones superfamily protein): acts upstream of or within, IMP PMID:26163704
- AN3 (SSXT family protein): acts upstream of or within, IGI with BRM PMID:29352064
- AT3G24240 (Leucine-rich repeat receptor-like protein kinase family protein): acts upstream of or within, IGI with AT4G26540, AT5G48940 PMID:27001831 | involved in, IEA
- MEKK1 (MAPK/ERK kinase kinase 1): acts upstream of or within, IGI with MEKK3, MAPKKK9 PMID:23574009
- DFB (DHFS-FPGS homolog B): acts upstream of or within, IMP PMID:21233333
- AT3G26540 (Tetratricopeptide repeat (TPR)-like superfamily protein): acts upstream of or within, IGI with AT3G24240, AT5G48940 PMID:27001831
- BRM (transcription regulatory protein SNF2): acts upstream of or within, IGI with AT5G26840 PMID:29352064
- TERT (telomerase reverse transcriptase): acts upstream of or within, IMP PMID:25937286
- PLT1 (Integrase-type DNA-binding superfamily protein): acts upstream of or within, IGI with PLT2 PMID:25937286
- ABI4 (Integrase-type DNA-binding superfamily protein): acts upstream of or within, IMP PMID:22312006
- DRL1: involved in, IMP PMID:12615938
- MOB1-like (Mob1/phocein family protein): involved in, IMP PMID:24201137
- PCN (Transducin family protein / WD-40 repeat family protein): acts upstream of or within, IMP PMID:22158464
- AT3G03773 (HSP20-like chaperones superfamily protein): acts upstream of or within, IMP PMID:26163704
- AT5G48940 (Leucine-rich repeat transmembrane protein kinase family protein): acts upstream of or within, IGI with AT3G24240, AT4G26540 PMID:27001831 | involved in, IEA

Identifier: GO:0010449
Parent terms: is a meristem growth; part of root development
